Relations of Homo sapiens HBE1 in MSigDB transcription factor motif sets, through Pathway Commons

HBE1 has its expression controlled by NR1H4.